# positive regulation of translational termination

Organism: Candida tropicalis MYA-3404
Source: Gene Ontology annotations
Aspect: biological process
Evidence codes: IEA electronic annotation

Any process that activates or increases the frequency, rate or extent of translational termination.

Genes annotated directly (2):
- CTRG_06245 (eukaryotic translation initiation factor 5A): acts upstream of or within, IEA
- ANB1 (translation elongation factor eIF-5A): acts upstream of or within, IEA

Identifier: GO:0045905
Synonyms: up regulation of translational termination; up-regulation of translational termination; upregulation of translational termination
Parent terms: is a regulation of translational termination; is a positive regulation of protein-containing complex disassembly; is a positive regulation of translation
Regulates: positively regulates translational termination
